Organism: Mus musculus (genes given as human orthologs)
Source: Harmonizome dataset MPO Gene-Phenotype Associations
Set type: phenotype
Association: gene-phenotype associations from phenotyping studies of knockout mice
Measurement: association by various assays depending on phenotype

Genes (54):
- CD226 (CD226 molecule)
- CD244 (CD244 molecule)
- CD44 (CD44 molecule (IN blood group))
- CEBPG (CCAAT enhancer binding protein gamma)
- DTNBP1 (dystrobrevin binding protein 1)
- ELF4 (E74 like ETS transcription factor 4)
- ETS1 (ETS proto-oncogene 1, transcription factor)
- FCER1G (Fc epsilon receptor Ig)
- FCGR2A (Fc gamma receptor IIa)
- FOXQ1 (forkhead box Q1)
- GZMB (granzyme B)
- HCST (hematopoietic cell signal transducer)
- HLA-G (major histocompatibility complex, class I, G)
- IFNAR1 (interferon alpha and beta receptor subunit 1)
- IFNAR2 (interferon alpha and beta receptor subunit 2)
- IFNG (interferon gamma)
- IL12A (interleukin 12A)
- IL12B (interleukin 12B)
- IL15 (interleukin 15)
- IL15RA (interleukin 15 receptor subunit alpha)
- IL18 (interleukin 18)
- IL18R1 (interleukin 18 receptor 1)
- IL2 (interleukin 2)
- IL21R (interleukin 21 receptor)
- IL2RG (interleukin 2 receptor subunit gamma)
- INPP5D (inositol polyphosphate-5-phosphatase D)
- IRF1 (interferon regulatory factor 1)
- ITGAL (integrin subunit alpha L)
- KLRK1 (killer cell lectin like receptor K1)
- LCP2 (lymphocyte cytosolic protein 2)
- LYST (lysosomal trafficking regulator)
- MAP3K8 (mitogen-activated protein kinase kinase kinase 8)
- NCR1 (natural cytotoxicity triggering receptor 1)
- NFIL3 (nuclear factor, interleukin 3 regulated)
- PLCG2 (phospholipase C gamma 2)
- PRDX1 (peroxiredoxin 1)
- PRF1 (perforin 1)
- PRKDC (protein kinase, DNA-activated, catalytic subunit)
- RAB27A (RAB27A, member RAS oncogene family)
- RAG1 (recombination activating 1)
- RNF19B (ring finger protein 19B)
- SH2D1A (SH2 domain containing 1A)
- SH2D1B (SH2 domain containing 1B)
- SLAMF7 (SLAM family member 7)
- STAT1 (signal transducer and activator of transcription 1)
- STAT5A (signal transducer and activator of transcription 5A)
- STAT5B (signal transducer and activator of transcription 5B)
- STX11 (syntaxin 11)
- TBX21 (T-box transcription factor 21)
- TICAM1 (TIR domain containing adaptor molecule 1)
- TLR9 (toll like receptor 9)
- TNFSF10 (TNF superfamily member 10)
- TYROBP (transmembrane immune signaling adaptor TYROBP)
- VAV1 (vav guanine nucleotide exchange factor 1)

Set: impaired natural killer cell mediated cytotoxicity
impaired ability of directed killing of a target cell by a natural killer cell through the release of granules containing cytotoxic mediators or through the engagement of death receptors (Mammalian Phenotype Ontology, MP_0005070)
Link: http://www.informatics.jax.org/searches/Phat.cgi?id=MP:0005070
